# chemical compound accumulation: increased (malate)

Organism: Saccharomyces cerevisiae S288C
Source: Saccharomyces Genome Database phenotype annotations

Genes whose perturbation gives this phenotype (10):
- VID24 (glucose-induced degradation complex subunit VID24): null, classical genetics, elevated levels of malate; levels further enhanced by vid24-(gid4-391G>A) PMID:32248437; null, homozygous diploid, increased concentration of malate in the supernatant PMID:32248437; null, homozygous diploid, markedly elevated levels of malate relative to wt PMID:32248437
- VID28 (glucose-induced degradation complex subunit VID28): null, homozygous diploid, markedly elevated levels of malate relative to wt PMID:32248437
- RMD5 (ubiquitin-protein ligase RMD5): null, homozygous diploid, markedly elevated levels of malate relative to wt PMID:32248437
- PEX22 (ubiquitin-protein transferase activating protein PEX22): null, homozygous diploid, concentration of malate in pex22-Δ strain was higher than in parental strain BY4743 in one-step sake PMID:28919252
- FYV10 (glucose-induced degradation complex subunit FYV10): null, homozygous diploid, markedly elevated levels of malate relative to wt PMID:32248437
- GID8 (glucose-induced degradation complex subunit GID8): null, homozygous diploid, markedly elevated levels of malate relative to wt PMID:32248437
- UBC8 (E2 ubiquitin-conjugating protein UBC8): null, homozygous diploid, markedly elevated levels of malate relative to wt PMID:32248437
- PRO1 (glutamate 5-kinase): unspecified, classical genetics, increase in the intracellular ratio of malate compared to wt PMID:32748014
- VID30 (glucose-induced degradation complex subunit VID30): null, homozygous diploid, markedly elevated levels of malate relative to wt PMID:32248437
- MDH2 (malate dehydrogenase MDH2): null, classical genetics, elevated levels of malate; inhibited by vid24-(gid4-391G>A), a null mutation of VID24 PMID:32248437

Parent terms: is a chemical compound accumulation: increased
